Organism: Rattus norvegicus
Source: Rat Genome Database Pathway Ontology annotations
Evidence codes: ISO sequence orthology

Genes annotated directly (5):
- Qprt (quinolinate phosphoribosyltransferase): ISO PMID:20007326
- Nadsyn1 (NAD synthetase 1): ISO PMID:20007326
- Nmnat3 (nicotinamide nucleotide adenylyltransferase 3): ISO PMID:20007326
- Nmnat1 (nicotinamide nucleotide adenylyltransferase 1): ISO PMID:20007326
- Nmnat2 (nicotinamide nucleotide adenylyltransferase 2): ISO PMID:20007326

Pathway: de novo nicotinamide adenine dinucleotide biosynthetic pathway
Those metabolic reactions involved in the de novo synthesis of nicotinamide adenine dinucleotide (NAD), downstream of kynurenine metabolism of tryptophan degradation.
Identifier: PW:0001276
Synonyms: de novo NAD biosynthetic pathway
Parent terms: is a nicotinamide adenine dinucleotide biosynthetic pathway
